L-isoleucine biosynthetic process
Xenopus tropicalis, Gene Ontology annotations

The chemical reactions and pathways resulting in the formation of L-isoleucine.

Identifier: GO:1901705
Synonyms: L-isoleucine anabolism; L-isoleucine biosynthesis; L-isoleucine formation; L-isoleucine synthesis
Parent terms: is a aspartate family amino acid biosynthetic process; is a branched-chain amino acid biosynthetic process
Aspect: biological process
Evidence codes: IBA biological aspect of ancestor

Genes annotated directly (1):
- hacl2 (2-hydroxyacyl-CoA lyase 2): involved in, IBA
